GO term: cerebroside transfer activity
Species: Rattus norvegicus
Database: Gene Ontology annotations
Description: Directly binding to a cerebroside and delivering it either to an acceptor molecule or to a specific location.
Identifier: GO:0140340
Synonyms: cerebroside carrier activity
Parent terms: is a glycolipid transfer activity; is a ceramide transfer activity
Aspect: molecular function
Evidence codes: IEA electronic annotation; ISO sequence orthology

Genes annotated directly (2):
- Plekha8 (pleckstrin homology domain containing A8): enables, IEA; ISO
- Pltp (phospholipid transfer protein): enables, IEA; ISO
